Organism: Homo sapiens
Source: miEAA, GO Annotations indirect mature

microRNAs (23):
- hsa-miR-3187-5p
- hsa-miR-1244
- hsa-miR-936
- hsa-miR-3606-5p
- hsa-miR-6864-3p
- hsa-miR-939-3p
- hsa-miR-3129-5p
- hsa-miR-4786-5p
- hsa-miR-661
- hsa-miR-222-5p
- hsa-miR-6500-3p
- hsa-miR-199b-3p
- hsa-miR-612
- hsa-miR-199a-3p
- hsa-miR-1285-3p
- hsa-miR-6860
- hsa-miR-193b-3p
- hsa-miR-769-5p
- hsa-miR-4714-3p
- hsa-miR-3672
- hsa-miR-3614-5p
- hsa-miR-6849-3p
- hsa-miR-5189-5p

microRNA set: methylcrotonoyl-CoA carboxylase activity (GO:0004485)
